# positive regulation of autophagy

Organism: Candida albicans SC5314
Source: Gene Ontology annotations
Aspect: biological process
Evidence codes: IBA biological aspect of ancestor; IEA electronic annotation; IMP mutant phenotype

Any process that activates, maintains or increases the rate of autophagy. Autophagy is the process in which cells digest parts of their own cytoplasm.

Genes annotated directly (8):
- CAALFM_CR08680CA (uncharacterized protein): involved in, IBA
- IPK1 (inositol pentakisphosphate 2-kinase): acts upstream of or within, IMP PMID:37913846
- IML1 (Iml1p): involved in, IBA
- VIP1: acts upstream of or within, IMP PMID:37913846
- KCS1 (inositol polyphosphate kinase): acts upstream of or within, IMP PMID:37913846
- GCN2 (serine/threonine-protein kinase): acts upstream of or within, IEA
- GCN1 (Gcn1p): acts upstream of or within, IEA
- ASC1 (40S ribosomal protein RACK1): acts upstream of or within, IEA

Further genes annotated to more specific terms (4):
CAALFM_CR10510WA, IRE1, PTC6, TSC2

Identifier: GO:0010508
Parent terms: is a positive regulation of catabolic process; is a regulation of autophagy
Regulates: positively regulates autophagy
Child terms with annotated genes: positive regulation of macroautophagy (4)
